Organism: Xenopus tropicalis
Source: Gene Ontology annotations
Aspect: biological process
Evidence codes: IBA biological aspect of ancestor

Genes annotated directly (2):
- slc22a5 (solute carrier family 22 member 5): involved in, IBA
- slc22a4 (solute carrier family 22 (organic cation/zwitterion transporter), member 4): involved in, IBA

Further genes annotated to more specific terms (7):
slc25a20, slc25a20l, slc25a19, slc7a6, slc6a14.2, slc6a14, slc44a4

GO term: quaternary ammonium group transport
The directed movement into, out of or within a cell, or between cells, by means of some agent such as a transporter or pore of quaternary ammonium compounds, any compound that can be regarded as derived from ammonium hydroxide or an ammonium salt by replacement of all four hydrogen atoms of the NH4+ ion by organic groups.
Identifier: GO:0015697
Synonyms: quaternary amine transport; quaternary ammonium compound transport
Parent terms: is a nitrogen compound transport
Child terms with annotated genes: amino-acid betaine transport (6); thiamine pyrophosphate transmembrane transport (2)
